# platelet activation

Organism: Xenopus laevis
Source: Gene Ontology annotations
Aspect: biological process
Evidence codes: IEA electronic annotation

A series of progressive, overlapping events triggered by exposure of the platelets to subendothelial tissue. These events include shape change, adhesiveness, aggregation, and release reactions. When carried through to completion, these events lead to the formation of a stable hemostatic plug.

Genes annotated directly: acts upstream of or within, IEA (10):
adra2c.L, f2rl3.L, fga.L, fga.S, fgb.L, fgb.S, fgg.L, fgg.S, p2ry1.L, p2ry1.S

Identifier: GO:0030168
Synonyms: blood coagulation, platelet activation
Parent terms: is a cell activation; part of blood coagulation
